KEGG_MEDICUS_REFERENCE_MELANOCORTIN_RECEPTOR_SIGNALING_MSH
Homo sapiens, MSigDB 2026.2.Hs, KEGG MEDICUS pathways

Pathway Definition from KEGG: MSH -> (MC3R,MC4R) -> GNAS -> ADCY. Melanocortin receptor signaling, MSH. Pathway ID: N01913. Pathway type: Reference. Pathway class: nt06544 Neuroactive ligand signaling.

Exact source: N01913

Members (13):
- ADCY9 (adenylate cyclase 9)
- ADCY7 (adenylate cyclase 7)
- ADCY2 (adenylate cyclase 2)
- ADCY6 (adenylate cyclase 6)
- POMC (proopiomelanocortin)
- GNAS (GNAS complex locus)
- MC3R (melanocortin 3 receptor)
- ADCY4 (adenylate cyclase 4)
- MC4R (melanocortin 4 receptor)
- ADCY3 (adenylate cyclase 3)
- ADCY5 (adenylate cyclase 5)
- ADCY8 (adenylate cyclase 8)
- ADCY1 (adenylate cyclase 1)
